acetyl-CoA C-myristoyltransferase activity
Xenopus laevis, Gene Ontology annotations

Catalysis of the reaction: myristoyl-CoA + acetyl-CoA = 3-oxopalmitoyl-CoA + CoA.

Identifier: GO:0050633
Parent terms: is a myristoyltransferase activity
Aspect: molecular function
Evidence codes: IEA electronic annotation

Genes annotated directly: enables, IEA (4):
- acaa1.L (acetyl-CoA acyltransferase 1 L homeolog)
- hadhb.L (hydroxyacyl-CoA dehydrogenase trifunctional multienzyme complex subunit beta L homeolog)
- hadhb.S (hydroxyacyl-CoA dehydrogenase trifunctional multienzyme complex subunit beta S homeolog)
- scp2.L (sterol carrier protein 2 L homeolog)
